Organism: Bos taurus
Source: Gene Ontology annotations
Aspect: biological process
Evidence codes: IBA biological aspect of ancestor; IEA electronic annotation; ISS sequence or structural similarity

Genes annotated directly (6):
- MYC (MYC proto-oncogene, bHLH transcription factor): involved in, ISS; IEA
- PTPRM (protein tyrosine phosphatase receptor type M): involved in, ISS; IEA
- GPR52 (G protein-coupled receptor 52): involved in, ISS
- HTR2A (5-hydroxytryptamine receptor 2A): involved in, IBA; IEA
- GCLM (glutamate-cysteine ligase modifier subunit): involved in, ISS; IEA
- ABCC1 (ATP binding cassette subfamily C member 1): involved in, ISS

Genes annotated directly: involved in, IEA (23):
- A0AAF6ZDH4
- ADAM17 (ADAM metallopeptidase domain 17)
- AHR (aryl hydrocarbon receptor)
- AHRR (aryl hydrocarbon receptor repressor)
- GATA4 (GATA binding protein 4)
- GATA6 (GATA binding protein 6)
- HTR2B (5-hydroxytryptamine receptor 2B)
- LCK (LCK proto-oncogene, Src family tyrosine kinase)
- NCKAP1L (NCK associated protein 1 like)
- NFKBIZ (NFKB inhibitor zeta)
- OXSR1 (oxidative stress responsive kinase 1)
- PRICKLE1 (prickle planar cell polarity protein 1)
- RPP21 (ribonuclease P/MRP subunit p21)
- SCN11A (sodium voltage-gated channel alpha subunit 11)
- SLC22A12 (solute carrier family 22 member 12)
- SRP68 (signal recognition particle 68)
- TENT4A (terminal nucleotidyltransferase 4A)
- THBS1 (thrombospondin 1)
- TOP1 (DNA topoisomerase I)
- TP53I13 (tumor protein p53 inducible protein 13)
- TRAF3IP2 (TRAF3 interacting protein 2)
- VAV3 (vav guanine nucleotide exchange factor 3)
- WNK4 (WNK lysine deficient protein kinase 4)

Further genes annotated to more specific terms (58):
ADIPOQ GSTO2 CYP2C23 CRYZ CYP1A2 CYP26B1 FBP1 CYP2J30 AADAC CYP2E1 SULT1C3 CYP1B1 CYP2C281 LOC100295687 CYP46A1 PPM1F FMO2 GSTA5 RBBP9 LOC783879 CYP2D6 AOX1 NR1I2 CYP2B6 CYP2U1
TPMT GSTA1 FMO4 CYP1A1 DPYD UPP2 MEF2C GPLD1 CYP2C88 KCNQ1 CBR1 HTR1B RBM22 PRKCE CYP2F1 CYP26A1 CYP2C87 CYP4B1 NKX3-1 E1B8U6 CYP2W1 VKORC1 GSTA4 ANKRD1 KCNH2
ABHD10 S100A12 CYP2B39 AIP LOC521656 ABCB11 CYP2C282 GSTA2

GO term: response to xenobiotic stimulus
Any process that results in a change in state or activity of a cell or an organism (in terms of movement, secretion, enzyme production, gene expression, etc.) as a result of a stimulus from a xenobiotic, a compound foreign to the organism exposed to it. It may be synthesized by another organism (like ampicilin) or it can be a synthetic chemical.
Identifier: GO:0009410
Parent terms: is a response to chemical
Child terms with annotated genes: cellular response to xenobiotic stimulus (62)
